# MP:0003383 abnormal gluconeogenesis

Organism: Mus musculus
Source: Enrichr library MGI Mammalian Phenotype 2017
Set type: genes associated with a phenotype

Genes (44):
- Fgf21 (fibroblast growth factor 21)
- Crtc2 (CREB regulated transcription coactivator 2)
- Slc25a13 (solute carrier family 25 (mitochondrial carrier, adenine nucleotide translocator), member 13)
- Sesn2 (sestrin 2)
- Rraga (Ras-related GTP binding A)
- Ppargc1a (peroxisome proliferative activated receptor, gamma, coactivator 1 alpha)
- Mir375 (microRNA 375)
- Phox2a (paired-like homeobox 2a)
- Cebpa (CCAAT/enhancer binding protein alpha)
- Gys2 (glycogen synthase 2)
- Cav1 (caveolin 1, caveolae protein)
- Pik3cb (phosphatidylinositol-4,5-bisphosphate 3-kinase catalytic subunit beta)
- Nqo1 (NAD(P)H dehydrogenase, quinone 1)
- CCL13
- Dusp1 (dual specificity phosphatase 1)
- Atf4 (activating transcription factor 4)
- Acot13 (acyl-CoA thioesterase 13)
- Akt1 (Akt serine/threonine kinase 1)
- Lpin1 (lipin 1)
- Cd36 (CD36 molecule)
- Ank2 (ankyrin 2, brain)
- Txnip (thioredoxin interacting protein)
- Tbc1d4 (TBC1 domain family, member 4)
- Mc2r (melanocortin 2 receptor)
- Csf2 (colony stimulating factor 2 (granulocyte-macrophage))
- Fgl1 (fibrinogen-like protein 1)
- Epm2aip1 (EPM2A interacting protein 1)
- Rarres2 (retinoic acid receptor responder (tazarotene induced) 2)
- Gatm (glycine amidinotransferase (L-arginine:glycine amidinotransferase))
- Lepr (leptin receptor)
- Ncor2 (nuclear receptor co-repressor 2)
- Clock (clock circadian regulator)
- Klf15 (Kruppel-like transcription factor 15)
- Adipoq (adiponectin, C1Q and collagen domain containing)
- Mstn (myostatin)
- Cpt1c (carnitine palmitoyltransferase 1c)
- Inppl1 (inositol polyphosphate phosphatase-like 1)
- C1qtnf5 (C1q and tumor necrosis factor related protein 5)
- Mapk8ip1 (mitogen-activated protein kinase 8 interacting protein 1)
- Bmal1 (basic helix-loop-helix ARNT like 1)
- Pank1 (pantothenate kinase 1)
- Foxo6 (forkhead box O6)
- Slc39a14 (solute carrier family 39 (zinc transporter), member 14)
- Foxo1 (forkhead box O1)
